CAF-1 complex
Rattus norvegicus, Gene Ontology annotations

A conserved heterotrimeric protein complex that promotes histone H3 and H4 deposition onto newly synthesized DNA during replication or DNA repair; specifically facilitates replication-dependent nucleosome assembly with the major histone H3 (H3.1). In many species the CAF-1 subunits are designated p150, p60, and p48.

Identifier: GO:0033186
Synonyms: chromatin assembly factor 1 complex
Parent terms: is a protein-containing complex
Aspect: cellular component
Evidence codes: IBA biological aspect of ancestor; IEA electronic annotation; ISO sequence orthology

Genes annotated directly (4):
- Chaf1a (chromatin assembly factor 1 subunit A): part of, ISO
- Chaf1b (chromatin assembly factor 1 subunit B): part of, IBA; IEA; ISO
- Rbbp4 (RB binding protein 4, chromatin remodeling factor): part of, ISO
- Rbbp4l1 (RB binding protein 4, chromatin remodeling factor like 1): part of, ISO
